# BIOCARTA_TSP1_PATHWAY

Organism: Mus musculus
Source: MSigDB 2026.2.Mm, BioCarta pathways

TSP-1 Induced Apoptosis in Microvascular Endothelial Cell

Members (7):
Cd36 Thbs1 Jun Mapk14 Fos Fyn Casp3
